Organism: Homo sapiens
Source: Harmonizome dataset DisGeNET Gene-Disease Associations
Set type: disease
Association: gene-disease associations curated from genetic association studies
Measurement: genetic association by data aggregation from genome-wide association and other genetic association studies

Genes (12):
IDS, ABCB1, BAD, PTGES, PRRT2, SCN1A, PPIG, RPS19, SCN8A, KCNT1, DEPDC5, SCN2A

Set: Sudden Unexplained Death In Epilepsy
Link: https://www.disgenet.org/browser/0/1/0/C1536075
